Set: cysteine-type endopeptidase regulator activity involved in apoptotic process
Species: Homo sapiens
Database: Harmonizome dataset GO Molecular Function Annotations
Description: Modulates the activity of a cysteine-type endopeptidase involved in the apoptotic process. (Gene Ontology, GO_0043028)
Link: http://amigo.geneontology.org/amigo/term/GO:0043028
Set type: molecular function
Association: gene-molecular function associations from curated gene annotations
Measurement: association by literature curation

Genes (43):
- APAF1 (apoptotic peptidase activating factor 1)
- ARRB1 (arrestin beta 1)
- AVP (arginine vasopressin)
- BAD (BCL2 associated agonist of cell death)
- BCL2L13 (BCL2 like 13)
- BEX3 (brain expressed X-linked 3)
- BIRC2 (baculoviral IAP repeat containing 2)
- BIRC3 (baculoviral IAP repeat containing 3)
- BIRC7 (baculoviral IAP repeat containing 7)
- BIRC8 (baculoviral IAP repeat containing 8)
- CARD8 (caspase recruitment domain family member 8)
- CASP1 (caspase 1)
- CASP8AP2 (caspase 8 associated protein 2)
- CD27 (CD27 molecule)
- CDKN1B (cyclin dependent kinase inhibitor 1B)
- CTSH (cathepsin H)
- DPEP1 (dipeptidase 1)
- FOXL2 (forkhead box L2)
- GAS6 (growth arrest specific 6)
- LEF1 (lymphoid enhancer binding factor 1)
- MAP3K5 (mitogen-activated protein kinase kinase kinase 5)
- MAPK9 (mitogen-activated protein kinase 9)
- MT3 (metallothionein 3)
- NAIP (NLR family apoptosis inhibitory protein)
- NKX3-1 (NK3 homeobox 1)
- NLRP1 (NLR family pyrin domain containing 1)
- NLRP12 (NLR family pyrin domain containing 12)
- NOD1 (nucleotide binding oligomerization domain containing 1)
- NOL3 (nucleolar protein 3)
- PRDX3 (peroxiredoxin 3)
- PRDX5 (peroxiredoxin 5)
- PYCARD (PYD and CARD domain containing)
- RACK1 (receptor for activated C kinase 1)
- RPS27L (ribosomal protein S27 like)
- RPS6KA1 (ribosomal protein S6 kinase A1)
- RPS6KA3 (ribosomal protein S6 kinase A3)
- SERPINB9 (serpin family B member 9)
- SNCA (synuclein alpha)
- TFAP2B (transcription factor AP-2 beta)
- TNFAIP8 (TNF alpha induced protein 8)
- TNFSF14 (TNF superfamily member 14)
- VIL1 (villin 1)
- XIAP (X-linked inhibitor of apoptosis)
